Gene list: Severe combined immunodeficiency due to adenosine deaminase deficiency ORPHA:277
Species: Homo sapiens
Database: Enrichr library Orphanet Augmented 2021
Set type: genes associated with a disease
Resource: http://www.orphadata.org/

Genes (101):
APRT, ARPC2, TRGV5, TNFAIP8, IL27RA, PIM2, TRABD, SLC25A19, MED30, SGF29, ZNF581, EIF3D, LSM6, APOBEC3H, RANGRF, MICB, IKBKE, DDX28, DCPS, PPP1R18, TACC3, ICAM3, STK10, ARHGAP45, APOBEC3F,
RGS10, RELB, CD79A, SHKBP1, THOC6, PSMB10, MFNG, NOL12, IGFLR1, EDEM2, CLP1, PNP, MIIP, LSM10, AIP, ABT1, UXT, NFKBID, TOE1, MCUB, EMP3, CD79B, RNF113A, LIMD2, TRIM21,
GFI1, ADA, RHOG, PPP1CA, PIK3CD, CTNNBL1, SHLD1, GPATCH3, NUDT1, LPXN, PSME1, GMIP, NFKBIE, LYAR, CD70, NXT1, CXorf65, TRGV3, TNIP2, RFXANK, CSK, HCST, ARID5A, DDX39A, P2RY8,
DOK1, IL23A, FXYD5, POLR1H, APOBEC3C, BAK1, TRGV4, FERMT3, PFN1, PSME2, KTI12, MAD2L2, RGS19, ORAI1, RELT, NOSIP, BCL2L12, SH2D2A, ARPC1B, BACC1, C1orf174, MTFP1, RAC2, RPIA, GPSM3,
TWF2
